microRNA set: CGACACC
Species: Gallus gallus
Database: miEAA, miRBase Seed family mature

microRNAs (1):
- gga-miR-12267-5p
